GO term: xanthine oxidase activity
Species: Rattus norvegicus
Database: Gene Ontology annotations
Description: Catalysis of the reaction: xanthine + H2O + O2 = urate + H2O2.
Identifier: GO:0004855
Parent terms: is a oxidoreductase activity, acting on CH or CH2 groups, oxygen as acceptor
Aspect: molecular function
Evidence codes: EXP inferred from experiment; IDA direct assay; IEA electronic annotation; ISO sequence orthology; ISS sequence or structural similarity

Genes annotated directly (1):
- Xdh (xanthine dehydrogenase): enables, IDA PMID:15878860; IDA (part of AMP catabolic process; part of xanthine catabolic process; occurs in cytosol; occurs in liver) PMID:1619276; EXP PMID:17301076; IDA PMID:2387845; 6 more
